# mmu-miR-421-3p

Organism: Mus musculus
Source: DIANA-TarBase v9

Targets supported by HITS-CLIP (326):
Brd8, Rab3gap2, Ppa1, Ankhd1, Ankrd46, Gtpbp8, Gng12, Canx, Yme1l1, Tmem128, Epg5, Arid5b, Apbb1ip, Top2b, Sun2, Erc1, Cpsf6, Trim23, Pikfyve, Ddb1, Dazap2, Esrp2, Ash1l, Trp53inp2, Synj2,
C9, Cbx5, Scd1, Crebl2, B4galt7, BC028528, Atad2, Psme4, Cat, Tmem106b, Hipk1, Aass, Pms1, Hmcn1, Ppil4, Ncoa3, Tatdn2, Bag6, Atp6v1c1, Sh2d4b, Dnajc22, Cct4, Mta2, Usp24, Pprc1,
Zdhhc13, Hipk3, Wasl, Lrrcc1, Rbm14, Supt5, Bhlhe41, Tmpo, Sc5d, Psmd10, Slc6a6, Zfp652, Chd8, Rxylt1, Uba1, Mycbp2, Cab39l, Slc1a2, Sorbs1, Pzp2, Srebf2, Alad, Cnot1, Meis2, Cdk13,
Mta3, Dync1i2, Tns1, Obscn, Nras, Wbp1l, Rac1, Srpk1, Lsm14b, Pdrg1, Pak2, Scamp1, Aplp2, Zfp292, Klf6, Atg16l1, Nol6, Wls, Rnps1, Cyfip1, Mdh1, Tomm70a, Slc49a4, Sympk, Zfp516,
Atp11c, Fmr1, Baz2a, Rpl8, Dlat, Sel1l, Ppp1r12a, Akirin2, Ehd3, Rhob, Acadsb, Mbnl1, Son, Prodh2, Sp3, Ppp2ca, Rrbp1, Dnajb5, Vps26c, Birc6, Mgat4a, Gprc5c, Fbxl3, C2cd2l, Rps6kb1,
Sec24c, Sec24a, Slc44a1, Smarcd3, Ccser2, Nudcd2, Zfp706, Ranbp10, Cldn1, Sh3bgr, Timp2, Egfr, Oxsr1, Hspa4l, Marveld2, Postn, Nr1d2, Ahcyl, B4galt1, Agfg1, Ppp6r2, Tecr, Gna12, Atp5f1a, Usp37,
Msl3, Atm, Nup205, Trip12, Tgfbr1, Hdac9, Rasa1, Dnase1l3, Nipbl, Slc30a5, Atp5f1b, Bbx, Trappc11, Anxa5, Slc16a2, Srgap2, Zc3h12a, Cab39, mt-Nd1, Kidins220, Hectd1, Eef1a1, Mapre1, Lmna, Pde4dip,
Zfp36l1, Sephs2, Mlxip, Gin1, Cpsf3, Abcb11, Zmiz1, Irf2bp2, Serpind1, Vps13b, Atp5pf, Atp1b1, Klhl28, Tsc22d3, Zfr, Bclaf1, Nsd2, Marcksl1, Tcp11l2, Eml4, Crat, Rnf20, Ddx23, Mon2, Tex2,
Eif4g1, Ube2k, Luc7l2, Sbk1, Agtrap, Ndfip1, Apob, Usp10, Ankrd13c, Ncoa1, Trim55, Tex261, Nadk2, Hnrnpu, Trps1, Tmf1, Arrdc3, Pip4k2a, Ago2, Cops8, Lypla1, Asph, Fbxl20, Esyt1, Oser1,
Ankrd52, Hif1a, Nfxl1, Sp1, Igf1, Rnf144b, Mtmr4, BC004004, Arfgef1, Prmt9, Ivns1abp, Amfr, Klhl23, Camk2d, Tnks, Plk2, Sdha, Vta1, Adnp, Lrp5, Lhpp, Acly, Mapk14, Pex7, Zyg11a,
Cd47, Fbxo45, Iqsec1, Csde1, Actr10, Tnrc6a, Sfmbt1, Eny2, Dnaja2, Chd7, Kmt2d, Hspg2, Gk, Tm7sf2, Abcc2, Emp3, Hyou1, Rcn2, Psmc5, Kif5b, Iws1, Atxn1, Mrpl37, Ralgapa2, Ahsa1,
Psap, Rap1b, Qki, Purb, Alg11, Usp2, Mrpl9, Slc38a2, Commd4, Ireb2, Slc38a1, Katnbl1, Hps3, Cs, Zfc3h1, Trim37, Nckap1, Pcx, Rufy3, Upf1, Heatr5a, Glyr1, Msl2, Kmt5b, Pdcd4,
Dctn4, Ammecr1, Zfp655, Akap9, Tssc4, Cnbp, Hand2, Klf7, Znfx1, Lcp1, Bltp2, Xpo1, Cct7, Prpf8, Iyd, Appbp2, Akap13, Usp47, Rab14, Zc3h12c, Inafm2, Tymp, Atp6v1a, Gne, Stat1,
Cggbp1

Targets supported by HITS-CLIP, qCLASH (1):
- Hnrnpa0 (heterogeneous nuclear ribonucleoprotein A0)

Targets supported by qCLASH (2):
- P3h3 (prolyl 3-hydroxylase 3)
- Tox4 (TOX high mobility group box family member 4)
